# Episodic Ataxia

Organism: Homo sapiens
Source: DisGeNET, all sources
Class: Disease or Syndrome

Score 0.3 or more (4):
- KCNA1 (potassium voltage-gated channel subfamily A member 1)
- SLC1A3 (solute carrier family 1 member 3)
- CACNB4 (calcium voltage-gated channel auxiliary subunit beta 4)
- UBR4 (ubiquitin protein ligase E3 component n-recognin 4)

Score 0.1 to 0.3 (21):
CACNA1A, SCN2A, ATP1A2, SLC2A1, ATP1A3, GNAO1, NEUROD2, NFIX, OTC, PDHA1, CDKL5, STXBP1, CASK, PIGQ, PNKP, PIGP, SLC25A22, TRIM8, SIK1, ARX, SLC6A19

Score below 0.1, mostly text-mined (11):
PRRT2 FGF14 CD69 KCNA2 PPP2R2B PRKCG ATXN8OS TRPC3 PNKD DARS2 TWNK

UMLS: C1720189
